Organism: Caenorhabditis elegans
Source: WormEnrichr library GO Biological Process 2018
Set type: genes annotated to a Gene Ontology biological process

Genes (11):
- dsc-1 (Homeobox protein dsc-1)
- nlp-40 (Peptide P4)
- egl-21 (Carboxypeptidase E)
- syx-3 (Putative syntaxin-3)
- aex-4 (t-SNARE protein aex-4)
- ric-7 (CRAL-TRIO domain-containing protein;DUF1336 domain-containing protein;uncharacterized protein)
- aex-1 (C2 domain-containing protein aex-1)
- aex-2 (G-protein coupled receptor aex-2)
- aex-5 (Endoprotease aex-5)
- aex-3 (MAP kinase-activating death domain protein)
- aex-6 (small monomeric GTPase)

Set: positive regulation of defecation (GO:2000294)
